# threonine catabolic process (GO:0006567)

Organism: Mus musculus
Source: miEAA, GO Annotations indirect mature

microRNAs (1):
- mmu-miR-124-3p
